Organism: Xenopus laevis
Source: Gene Ontology annotations
Aspect: biological process
Evidence codes: IEA electronic annotation

Genes annotated directly (1):
- cox18.L (cytochrome c oxidase assembly factor COX18r L homeolog): acts upstream of or within, IEA

Further genes annotated to more specific terms (21):
bag6.L, get4.L, emc4.L, get1.L, emc6.S, nomo3.L, get3.S, mmgt1.S, mmgt1.L, ubl4a.S, get3.L, emc1.L, tmem147.S, emc2.S, wdr83os.L, emc10.L, get1.S, bag6.S, get4.S, emc2.L, ccdc47.S

GO term: protein insertion into membrane
The process that results in the incorporation of a protein into a biological membrane. Incorporation in this context means having some part or covalently attached group that is inserted into the the hydrophobic region of one or both bilayers.
Identifier: GO:0051205
Synonyms: integral membrane protein localization; integral membrane protein positioning; membrane protein localization; membrane protein positioning; protein-membrane insertion
Parent terms: is a establishment of protein localization to membrane; part of intracellular protein localization; part of membrane organization
Child terms with annotated genes: protein insertion into ER membrane (21)
